GO term: RSC-type complex
Species: Drosophila melanogaster
Database: Gene Ontology annotations
Description: A SWI/SNF-type complex that contains a bromodomain containing-protein, such as yeast Rsc1 or Rsc4 or mammalian PB1/BAF180. The RSC complex is generally recruited to RNA polymerase III promoters and is specifically recruited to RNA polymerase II promoters by transcriptional activators and repressors; it is also involved in non-homologous end joining.
Identifier: GO:0016586
Synonyms: PBAF complex; Polybromo- and BAF containing complex; SWI/SNF complex B
Parent terms: is a SWI/SNF superfamily-type complex
Aspect: cellular component
Evidence codes: IBA biological aspect of ancestor; IEA electronic annotation

Genes annotated directly (1):
- polybromo (polybromo): part of, IEA; IBA
